Pathway: altered phosphatidylinositol 3-kinase signaling pathway
Species: Homo sapiens
Database: Rat Genome Database Pathway Ontology annotations
Identifier: PW:0000621
Parent terms: is a phosphatidylinositol 3-kinase signaling pathway; is a altered signaling pathway involving second messengers
Child terms with annotated genes: altered phosphatidylinositol 3-kinase class I signaling pathway (5)
Evidence codes: TAS traceable author statement

Genes annotated directly (2):
- PIK3CA (phosphatidylinositol-4,5-bisphosphate 3-kinase catalytic subunit alpha): TAS PMID:23759327
- PTEN (phosphatase and tensin homolog): TAS PMID:23759327

Further genes annotated to more specific terms (3):
AKT1, AKT2, AKT3
